# Systemic Lupus Erythematosus 16

Organism: Homo sapiens
Source: Rat Genome Database disease ontology annotations
Evidence codes: IAGP association of genotype and phenotype

Genes annotated directly (1):
- DNASE1L3 (deoxyribonuclease 1L3): IAGP from ClinVar; IAGP from OMIM; IAGP from ClinVar PMID:22019780; 2 more

Identifier: DOID:9003353
Synonyms: AUTOSOMAL SYSTEMIC LUPUS ERYTHEMATOSUS TYPE 16; SLEB16
Parent terms: is a systemic lupus erythematosus
